Organism: Caenorhabditis elegans
Source: WormBase development annotations

Genes expressed at this stage (4):
- fkh-6 (Forkhead transcription factor fkh-6): WBPaper00055988
- lin-4 (ncRNA): WBPaper00026854
- lin-42 (PAS domain-containing protein;Period protein homolog lin-42): WBPaper00040467
- nhr-165 (Nuclear receptor domain-containing protein): WBPaper00038232

Further genes annotated to more specific terms (9):
daf-28, ins-26, ins-3, ins-4, ins-5, ins-6, ins-7, ins-9, kin-29

Life stage: L1-L2 molt Ce
The stage when an animal shifts from L1 larva to L2 larva. It includes the synthesis of new cuticle, cease of phrayngeal pumping during a lethargus stage, and the shed off of old cuticle.
Identifier: WBls:0000026
Parent terms: is a occurrent; is a C. elegans life stage occurring during larval stage; part of larva Ce
Child terms with annotated genes: L1-L2 lethargus Ce (9)
